# ebp-2

Organism: Caenorhabditis elegans
Source: WormEnrichr library PPI Hubs BioGRID 2018
Set type: interaction partners of the named gene

Genes (10):
- siah-1 (E3 ubiquitin-protein ligase siah-1)
- F54D5.7 (putative glutaryl-CoA dehydrogenase, mitochondrial)
- mboa-6 (Lysophospholipid acyltransferase 5)
- let-767 (Very-long-chain 3-oxooacyl-coA reductase let-767)
- crls-1 (Cardiolipin synthase (CMP-forming))
- T20B12.7 (Anamorsin homolog)
- atp-1 (ATP synthase subunit alpha, mitochondrial)
- thum-1 (THUMP domain-containing protein)
- F57G12.2 (C2H2-type domain-containing protein;Spt4 domain-containing protein)
- mdf-2 (HORMA domain-containing protein;Mitotic spindle assembly checkpoint protein MAD2A)
